Diseases of Immune System
Homo sapiens, miEAA, miRPathDB Reactome mature

microRNAs (2):
hsa-miR-146a-5p, hsa-miR-146b-5p
